Gene set: TP63_CHEA
Species: Homo sapiens
Database: Enrichr library ENCODE and ChEA Consensus TFs from ChIP-X
Set type: target genes near binding peaks of a transcription factor in ChIP experiments

Genes (1399):
AACS ABCA4 ABCA5 ABCC5 ABCD3 ABCG1 ABHD2 ABI3BP ABLIM1 ABLIM3 ACACB ACER2 ACP7 ACSL1 ACTR6 ACVR1B ADAD2 ADAMTS16 ADAMTS3 ADAMTS8 ADARB1 ADCK2 ADGRA3 ADGRF1 ADGRF4
ADH7 ADRA1B ADTRP AFAP1 AFF3 AGAP3 AGPAT2 AGPAT4-IT1 AIFM1 AJUBA AK2 AKAP12 AKNA AKNAD1 AKR1B1 ALCAM ALDH7A1 ALG5 ALK ALKBH4 ALLC ALOX15B AMBP AMOTL1 ANAPC7
ANKEF1 ANKFY1 ANKMY1 ANKRD22 ANKRD33B ANKRD35 ANKRD46 ANLN ANO4 ANTXR1 ANXA1 ANXA13 ANXA2 AP1B1 APCDD1L APLN APRT AQP10 AQP7 ARAP3 ARHGAP10 ARHGAP35 ARHGAP5 ARHGDIB ARHGEF18
ARHGEF37 ARHGEF4 ARID1B ARL14EP ARL4D ARMC10 ARMC9 ARPC5L ARSI ARTN ASAP2 ASB1 ASB13 ASB2 ASCC3 ASCL2 ASPRV1 ASS1 ATL2 ATM ATP1A1 ATP1A2 ATP1B1 ATP1B3 ATP6V1H
ATRN ATXN10 AURKB AVPI1 AXIN1 BAALC BAALC-AS2 BACH2 BAG3 BAIAP2L2 BAP1 BAZ1A BBOX1 BCL11A BDKRB1 BDKRB2 BDNF BEND5 BEST3 BICD2 BICDL1 BIK BLNK BMP7 BNC1
BOC BPESC1 BPGM BRD4 BRMS1L BRWD1 BTBD3 BZW2 C12orf42 C17orf100 C17orf107 C17orf67 C17orf78 C19orf33 C1orf220 C1QBP C22orf31 C2CD2 C2orf42 C4orf51 C8orf74 CA12 CABCOCO1 CALML3 CALML6
CAMP CAMTA1 CAPN11 CARD10 CARINH CASKIN1 CASTOR3P CASZ1 CAV2 CBLC CBR1 CBY1 CC2D1B CCDC14 CCDC17 CCDC28A CCDC32 CCDC34 CCDC54 CCDC81 CCDC85C CCDC90B CCDC9B CCL11 CCL27
CCNH CCNQP1 CCR5 CD40 CD44 CD46 CD52 CD58 CD82 CD93 CD99L2 CDC42 CDC42EP1 CDC42EP3 CDCA7 CDCP2 CDH1 CDH3 CDHR2 CDK5RAP1 CDKN1A CDS1 CEBPA CEBPG CELSR2
CEMIP2 CENATAC CENPA CENPT CEP152 CERS3 CERS4 CFAP161 CFAP20 CFAP251 CFAP300 CFAP92 CGAS CHAF1A CHD9 CHGA CHP2 CHRNA2 CHRNB1 CHST11 CHST14 CHST15 CHST3 CHST5 CKMT2
CLBA1 CLCA2 CLCA3P CLCN1 CLDN10 CLDN11 CLDN16 CLEC10A CLIP2 CLMB CLPTM1L CLSTN1 CLXN CMKLR2 CMTM6 CMTM8 CNN2 CNN3 CNOT4 CNOT6 COA8 COG6 COL19A1 COL21A1 COL5A1
COL7A1 COLGALT2 COMMD5 COMMD9 CORO1C CORO2A CORO2B COX7A2L CPLX2 CPNE8 CPO CPQ CPSF4 CPSF4L CPT2 CRADD CRAT CRISPLD2 CRYBB1 CRYBG1 CSF1 CSNK1E CSRP2 CST6 CSTA
CT62 CTDSPL CTNNBIP1 CTNND2 CTSK CUL1 CXCR2 CYB561 CYMP CYP1B1 CYP21A2 CYP3A7 CYRIB D2HGDH DAD1 DAPK2 DAW1 DCP2 DCXR DDHD1 DDR1 DDX1 DDX59 DEDD2 DEF6
DELE1 DENND2B DENND3 DGCR2 DGKI DHRS12 DHRS9 DHX8 DIPK1A DIS3 DISP2 DLEU2L DLGAP1 DLX1 DMBX1 DMD DMTN DNAI7 DNAJB12 DNASE1L3 DNM1P35 DOCK10 DOK7 DOP1B DPEP1
DPH5 DPP9 DSC1 DSC2 DSC3 DSCAM DSG1 DSP DST DTD2 DTHD1 DTNB DTX2 DUOX1 DUSP10 DUSP14 DUSP29 DUSP4 DYNLRB2 E2F3 EDAR EDN1 EEF1G EEFSEC EFCAB11
EFNB1 EFNB2 EGFR EGR1 EHD4 EHF EIF3D ELF3 ELK3 ELK4 ELOVL4 ELOVL6 EMB EMP2 ENO1 ENSA ENTPD7 ENTREP1 EOMES EPAS1 EPB41L4B EPB42 EPHA3 EPHA6 EPN3
EPPK1 EPS15L1 ERAP1 ERC1 ERC2-IT1 ERG ERICH6 ERRFI1 ETF1 ETNK2 ETS1 EVL EXD1 EXOC3L2 EXOSC7 F3 FAABTP FABP5 FABP7 FAF2 FAH FAIM FAM110A FAM120B FAM162A
FAM181A-AS1 FAM221B FAM234B FAM81A FAM86C1P FAM99A FAS FASN FAT2 FBN2 FBRSL1 FBXL20 FBXO25 FBXO32 FBXO42 FBXW2 FCGR2A FCRLA FDXR FER1L5 FERMT1 FERRY3 FEZ1 FGF9 FHIP1A
FHIP2B FILIP1L FIS1 FKBP9P1 FLRT2 FLVCR1 FMN1 FMNL2 FNDC3A FOSL1 FOXA1 FOXJ1 FOXK1 FOXM1 FOXO1 FOXO3 FRAS1 FRMD1 FRMD4B FXN FXYD2 FXYD6 FZD6 GAB2 GADD45A
GALNT10 GALNT18 GALNT3 GARIN4 GAS2L2 GATA4 GBX1 GFAP GFI1B GFOD1 GGACT GIT1 GJB5 GLIS3 GMPR GNAQ GNPDA2 GNS GOLGA4 GOLIM4 GPD2 GPNMB GPR132 GPR153 GPR15LG
GPR25 GPX2 GPX8 GRAMD2A GRAMD2B GRAMD4 GRAP2 GRB2 GRHL2 GRHL3 GRINA GRK2 GRK3 GRM8 GRN GSAP GSDMC GSG1 GSTP1 GTF2F2 GTF2H4 GTF2IRD1 GTF3C4 GUCY1B2 H1-10-AS1
HACD2 HADHB HAS3 HBE1 HBEGF HCAR3 HCLS1 HDLBP HEATR6 HERC3 HERPUD1 HES1 HIGD2A HK2 HLF HMOX2 HNRNPAB HOXC13 HOXC4 HOXD11 HOXD13 HP1BP3 HPCAL1 HRH1 HS1BP3
HS3ST1 HSD17B2 HSPA4L HSPBAP1 HTR1D HTR7 HTRA1 HTRA3 HULC ICE2 ID2 IDH3A IER3 IFFO2 IFNAR2 IFNG IFNGR2 IGF1 IGF2R IKBKE IL12B IL12RB2 IL13RA2 IL1A IL1RN
IL20RB IL2RB IL31RA IL4R IL6R INAVA INHBA INIP INKA1 INSC INTU IPPK IRF1 IRF5 IRF6 IRX2-DT IRX4 ISCU ITCH ITGA3 ITGA5 ITGA6 ITGB4 ITGB6 ITPKB
ITPRIP ITSN2 JADE2 JAG1 JMJD7 JUP KANK1 KAT2B KCNC1 KCNG1 KCNH2 KCNIP2 KCNIP3 KCNJ1 KCNJ10 KCNJ15 KCNJ5 KCNK12 KCNK7 KCNS1 KCTD12 KCTD15 KCTD20 KDM2B KDM3A
KDM4A KDM4E KHDC1 KIAA0930 KIAA1958 KICS2 KIF13A KIF23 KIF26B KIF5B KIZ KLF11 KLF3 KLF6 KLHDC4 KLHL31 KLK5 KLRG2 KMT2E KPLCE KRT1 KRT14 KRT25 KRT33A KRT5
KRT8 KRTAP17-1 L3MBTL3 LAD1 LAMB1 LAMB3 LAMB4 LAMC2 LAMP1 LAPTM4B LARGE2 LBH LBR LCE1B LCE5A LCOR LDAF1 LDAH LDLRAP1 LEF1 LEFTY2 LEKR1 LFNG LHFPL6 LHPP
LIMS1 LINC00111 LINC00174 LINC00304 LINC00523 LINC01588 LINC01590 LINC02870 LINC02913 LIPG LMAN1L LMO2 LMO7 LMOD2 LMTK2 LNX1 LOC100130987 LOC100192426 LOC145783 LOC148709 LOC283922 LOC286238 LOC407835 LOC642852 LOC645166
LOC728554 LOC90784 LOXL1 LPAR3 LRIG1 LRP5 LRRC10B LRRC45 LRRC75B LRRC8A LRRC8C LRRK1 LRTOMT LSM6 LYPD6B LZTS1 MAB21L3 MAEA MAGI1 MAMDC2 MAML2 MANBAL MAP3K4 MAP4K3 MAP7D1
MARK1 MAS1 MAT2B MB21D2 MCM5 MCTS2 MDFI MDM2 MEAK7 MED15 MED27 MEDAG MEIS1 MEIS2 MEMO1 MEOX1 MET METTL13 METTL16 METTL21C METTL22 MFAP5 MGAT1 MGST2 MIAT
MINDY2 MIR122 MIR1231 MIR1286 MIR138-2 MIR145 MIR181A1 MIR181B1 MIR187 MIR199A2 MIR214 MIR23B MIR24-1 MIR26A1 MIR29B2 MIR320A MIR320B1 MIR454 MIR548D2 MIR548G MIR548J MIR550A1 MIR583 MIR639 MIR938
MIR944 MIRLET7A2 MLC1 MLXIP MMP10 MMP14 MMP28 MN1 MNX1 MOB3C MORC3 MOV10L1 MPPED1 MPZL1 MR1 MROH1 MRPL1 MRPS10 MRPS6 MS4A15 MSRA MSTO2P MSX2 MTA2 MTAP
MTCL1 MTMR1 MTRF1 MTUS1 MTX3 MUC6 MUSK MXD1 MXI1 MXRA5 MYB MYBPHL MYCBPAP MYH15 MYH3 MYH9 MYL10 MYL12B MYO10 MYO18B MYO6 N4BP2L1 NAA38 NAGK NBPF3
NBR2 NCOA7 NCOR1 NDRG1 NDUFAF6 NECAB2 NEDD9 NEK1 NEK6 NFAM1 NFASC NFATC4 NFIA NFIB NFKB1 NGFR NHEG1 NHLRC2 NIBAN2 NID1 NID2 NIPAL2 NIPAL4 NIPSNAP2 NISCH
NME9 NMNAT3 NOBOX NOC3L NOC4L NOCT NOL11 NOS1 NOTCH1 NOX1 NR2F6 NRBF2 NRG2 NRGN NRM NRP1 NRXN2 NSD2 NSDHL NT5C2 NUAK1 NUAK2 NUCKS1 NUDT18 NYNRIN
OAS2 OAS3 OCA2 OCIAD2 OIT3 OPN5 OR5E1P OSBPL2 OSBPL6 OSBPL8 OSTF1 OTUD7B P3H4 PABPN1L PACSIN2 PADI1 PAK6-AS1 PALMD PAMR1 PAPPA2 PAQR7 PARD6G PARVA PAX7 PCBP2
PCCA PCDH12 PCDHGC5 PCSK6 PCSK9 PDCD1LG2 PDE6A PDIA5 PDLIM1 PDLIM3 PDZRN3 PEF1 PEG10 PELI1 PERP PEX10 PEX14 PEX26 PFKFB3 PFKFB4 PFKP PGAP4 PGS1 PHEX PHF7
PHTF2 PHYHD1 PHYKPL PI4K2B PICALM PICSAR PIGM PINX1 PISD PITPNC1 PKD2L2 PKM PKNOX1 PKP1 PKP2 PLA2G4D PLA2G4E PLA2R1 PLAT PLAUR PLBD1 PLCG1 PLCXD2 PLEK2 PLEKHA2
PLEKHA5 PLEKHG5 PLEKHG6 PLEKHH3 PLEKHM2 PLPP3 PLPP5 PLXDC2 PLXNC1 PML PMS2P3 PMVK PNMA8A PNPLA1 POFUT1 POGLUT1 POLL POLR1D POLR3D POLR3G POU2F2 POU5F1B PPARA PPARD PPIA
PPIF PPIL1 PPP1R13B PPP1R13L PPP1R27 PPP2R2B PRDM2 PRICKLE2 PRKAB1 PRKAB2 PRKCQ PRMT2 PRND PROM2 PROS1 PROSER2 PRPF40B PRR7 PRRC2B PRSS54 PSD3 PSG1 PSMC3IP PSMD7 PSRC1
PTAFR PTDSS2 PTGER4 PTGES PTGFRN PTGS2 PTK2B PTK7 PTPN3 PTPRE PTTG1 PUM2 PXN PYCR2 QPCT RAB18 RAB22A RAB38 RAB40C RAB4A RABGAP1L RABGEF1 RAC1 RAET1E RAI1
RALGDS RALGPS1 RAPGEF4 RAPGEF5 RASEF RASSF10 RB1 RBFOX2 RBM39 RBP1 RBP2 RBPMS RCBTB2 RCSD1 RDX RERE RET RETREG3 RFPL4B RFTN1 RFX2 RGS16 RHBDF2 RHBDL1 RHOB
RHOQ RIN2 RIN3 RIOK3 RIPK4 RIPOR1 RMC1 RNASEH1 RNF128 RNF130 RNF141 RNF144B RNF152 RNF175 RNF19B RNF217 RNF38 RNH1 RNPEP RNU6ATAC RPAIN RPL31P11 RPL3L RPL41 RPLP1
RPS6KC1 RPSAP52 RREB1 RRP12 RSPRY1 RTP5 RUNX1-IT1 RYK S100A14 S100B SACK1F SACM1L SAMD8 SCAMP5 SCAP SCARA3 SCEL SCML4 SCN9A SCPEP1 SDC1 SDR9C7 SEC14L2 SEC16B SEL1L
SEMA3F SEMA4B SEMA6B SERINC2 SERPINB11 SERPINF1 SERPINH1 SERTAD2 SFN SFT2D3 SFXN5 SGK1 SH2D5 SH3BP4 SH3PXD2A SH3PXD2B SH3TC1 SHB SHF SHH SHISA7 SHLD1 SHROOM2 SIPA1L3 SIRPB1
SIRPD SLA2 SLAMF6 SLAMF7 SLC10A6 SLC18A1 SLC1A3 SLC1A4 SLC1A5 SLC22A11 SLC22A15 SLC22A16 SLC22A23 SLC22A3 SLC23A2 SLC25A28 SLC25A47 SLC28A3 SLC29A1 SLC2A9 SLC34A1 SLC35H1 SLC37A2 SLC37A3 SLC38A4
SLC38A5 SLC39A10 SLC44A3 SLC45A1 SLC46A1 SLC47A2 SLC4A3 SLC5A11 SLC5A3 SLC60A1 SLC71A1 SLC71A2 SLC71A3P SLC7A11 SLC7A8 SLCO3A1 SLIT3 SMAD7 SMARCA2 SMARCA4 SMCP SMIM11 SMPD2 SMYD2 SNAPC2
SNCG SNN SNORA66 SNTN SNX31 SOCS1 SOS1 SOST SOWAHC SP1 SP6 SPACA6 SPACA9 SPAG17 SPATA20 SPATA24 SPATA31F1 SPATC1 SPATS2L SPG7 SPIDR SPIRE1 SPNS2 SPOCK1 SPPL2A
SPPL3 SPRED2 SPRR2G SPRR4 SPRY4 SRD5A3 SRGAP3 SRSF4 SS18L1 SSPN SSR1 SSUH2 ST3GAL3 ST3GAL5 STAB2 STAM2 STAT1 STAT4 STING1 STK10 STK33 STK39 STN1 STOM STOML1
STOX2 STRN4 SYK SYNGR2 SYNRG SYT2 SYTL1 TAB3 TACC2 TACR2 TACSTD2 TADA2A TAF11 TAMM41 TANC1 TANGO6 TARDBP TAS2R60 TBC1D14 TBC1D2 TBCD TBL1XR1 TBX4 TCF20 TCF25
TCF7 TEAD1 TEAD3 TERC TET3 TEX101 TEX2 TEX26 TFAM TFAP2A TGFB1I1 TGFBR1 TGM2 TIMP3 TINAGL1 TIPARP TJAP1 TK1 TLCD3A TLE4 TLK1 TLL2 TMBIM1 TMC3 TMCO4
TMED9 TMEM131 TMEM131L TMEM135 TMEM154 TMEM175 TMEM201 TMEM242 TMEM266 TMEM268 TMEM40 TMEM45B TMEM52B TMIE TMOD2 TMPRSS4 TMSB10 TNC TNFSF10 TNFSF11 TNFSF15 TNNT2 TNRC6C TOLLIP TOP1
TOP1MT TP53AIP1 TP63 TPM1 TPP2 TPST1 TPST2 TRAIP TRAK1 TREH TRH TRIM29 TRIM56 TRIO TRIOBP TRMT10B TRPM7 TSC1 TSC22D2 TSHB TSHZ2 TSPAN2 TSPAN5 TSSK1B TTBK2
TTC1 TTC39C TTC7B TXNDC2 TYSND1 UBAC1 UBE2F UBE2G1 UBL3 UBR1 UBTD2 UFM1 UGT1A6 UMODL1 UMPS UNC13A UPP1 UQCRHL USP2 USP28 USP3 USP31 USP40 UTS2R VANGL1
VCF1 VDR VGLL3 VIPR1 VIRMA VMA21 VPS13A VPS4B VPS53 VRK1 VSNL1 VTI1B WASF1 WDR1 WDR37 WDR41 WDR91 WDTC1 WHRN WLS WNK2 WNT10A WNT2 WNT2B WNT3A
WNT4 WSB1 WWC3 WWTR1 XIST XPNPEP1 XRN2 YTHDC1 YTHDF3 ZAP70 ZBTB33 ZBTB5 ZC3H14 ZCCHC14 ZCCHC8 ZDHHC11 ZDHHC17 ZDHHC7 ZEB1 ZFAT ZFP42 ZFP57 ZFP62 ZFPM1 ZFYVE9
ZNF132 ZNF212 ZNF281 ZNF30 ZNF33A ZNF366 ZNF385A ZNF438 ZNF462 ZNF487 ZNF581 ZNF655 ZNF696 ZNF7 ZNF702P ZNF710 ZNF750 ZNF827 ZNRF4 ZP4 ZSCAN25 ZSCAN5A ZWILCH ZXDB
